Disease: lymphatic system disease
Species: Xenopus tropicalis
Database: Alliance of Genome Resources disease annotations
Description: An immune system disease that is located in the lymphatic system.
Identifier: DOID:75
Synonyms: disease of lympoid system; disorder of lymphatic system; disorder of lymph node and lymphatics; disorder of lymphoid system; lymphangiopathy; lymphatic disease
Parent terms: is a immune system disease; is a Hemic and Lymphatic Diseases
Child terms with annotated genes: lymphatic system cancer (384); Hennekam syndrome (3); lymphoproliferative syndrome (495); filariasis (1); splenic disease (72); histiocytosis (27); lymphedema (19); thymus gland disease (3); Lymphatic Abnormalities (41); Lymphangiectasis (3); lymph node disease (49)
Further genes annotated only to more specific terms: 607
Evidence codes: IEA electronic annotation

Associated genes (133):
- adam28.2 (ADAM metallopeptidase domain 28, gene 2): implicated via orthology, IEA based on ADAM28 (Hsa)
- clu (clusterin): implicated via orthology, IEA based on CLU (Hsa)
- msh2 (mutS homolog 2): marker via orthology, IEA based on MSH2 (Hsa)
- il18 (interleukin 18 gene 1): marker via orthology, IEA based on IL18 (Hsa)
- pik3ca (phosphatidylinositol-4,5-bisphosphate 3-kinase catalytic subunit alpha): marker via orthology, IEA based on PIK3CA (Hsa)
- barhl2 (BarH like homeobox 2): marker via orthology, IEA based on BARHL2 (Hsa)
- ptk2 (protein tyrosine kinase 2): marker via orthology, IEA based on PTK2 (Hsa)
- socs3 (suppressor of cytokine signaling 3): marker via orthology, IEA based on SOCS3 (Hsa)
- clptm1l (CLPTM1-like): marker via orthology, IEA based on CLPTM1L (Hsa)
- crp.1 (C-reactive protein, pentraxin-related, gene 1): implicated via orthology, IEA based on CRP (Hsa)
- timp3 (TIMP metallopeptidase inhibitor 3): marker via orthology, IEA based on TIMP3 (Hsa)
- ptpn13 (protein tyrosine phosphatase non-receptor type 13): marker via orthology, IEA based on PTPN13 (Hsa)
- muc5ac (mucin 5AC, oligomeric mucus/gel-forming): marker via orthology, IEA based on MUC5AC (Hsa)
- ddr1 (discoidin domain receptor tyrosine kinase 1): marker via orthology, IEA based on DDR1 (Hsa)
- cycs (cytochrome c, somatic): implicated via orthology, IEA based on CYCS (Hsa)
- ccr2 (chemokine (C-C motif) receptor 2): marker via orthology, IEA based on CCR5 (Hsa)
- vegfb (vascular endothelial growth factor B): marker via orthology, IEA based on VEGFA (Hsa)
- ccne1 (cyclin E1): marker via orthology, IEA based on CCNE1 (Hsa)
- stk11 (serine/threonine kinase 11): marker via orthology, IEA based on STK11 (Hsa)
- smad4 (SMAD family member 4): marker via orthology, IEA based on SMAD4 (Hsa)
- adam28.4 (ADAM metallopeptidase domain 28, gene 4): implicated via orthology, IEA based on ADAM28 (Hsa)
- erbb4 (erb-b2 receptor tyrosine kinase 4): marker via orthology, IEA based on ERBB4 (Hsa)
- asxl1 (ASXL transcriptional regulator 1): marker via orthology, IEA based on ASXL1 (Hsa)
- socs2 (suppressor of cytokine signaling 2): marker via orthology, IEA based on SOCS2 (Hsa)
- nos3 (nitric oxide synthase 3): implicated via orthology, IEA based on NOS3 (Hsa)
- pparg (peroxisome proliferator activated receptor gamma): marker via orthology, IEA based on PPARG (Hsa)
- pten (phosphatase and tensin homolog): marker via orthology, IEA based on PTEN (Hsa)
- tymp (thymidine phosphorylase): marker via orthology, IEA based on TYMP (Hsa)
- iqsec1 (IQ motif and Sec7 domain 1): marker via orthology, IEA based on IQSEC1 (Hsa)
- adgrb1 (adhesion G protein-coupled receptor B1): marker via orthology, IEA based on ADGRB1 (Hsa)
- cbl (Cbl proto-oncogene, E3 ubiquitin protein ligase): marker via orthology, IEA based on CBL (Hsa)
- aicda (activation-induced cytidine deaminase): marker via orthology, IEA based on AICDA (Hsa)
- vegfa (vascular endothelial growth factor A): marker via orthology, IEA based on VEGFA (Hsa)
- csf1r (colony stimulating factor 1 receptor): marker via orthology, IEA based on CSF1R (Hsa)
- apcs.2 (amyloid P component, serum, gene 2): implicated via orthology, IEA based on CRP (Hsa)
- muc1 (mucin 1, cell surface associated): marker via orthology, IEA based on MUC1 (Hsa)
- cdkn1b (cyclin-dependent kinase inhibitor 1B (p27, Kip1)): marker via orthology, IEA based on CDKN1B (Hsa)
- cxcr4 (C-X-C motif chemokine receptor 4): marker via orthology, IEA based on CXCR4 (Hsa)
- ptger2 (prostaglandin E receptor 2): marker via orthology, IEA based on PTGER2 (Hsa)
- fgf1 (fibroblast growth factor 1): marker via orthology, IEA based on FGF1 (Hsa)
- fgfr2 (fibroblast growth factor receptor 2): implicated via orthology, IEA based on FGFR2 (Hsa)
- vegfd (vascular endothelial growth factor D): marker via orthology, IEA based on VEGFD (Hsa)
- pdgfb (platelet derived growth factor subunit B): marker via orthology, IEA based on PDGFB (Hsa)
- bambi (BMP and activin membrane-bound inhibitor): marker via orthology, IEA based on BAMBI (Hsa)
- pou5f3.2 (POU class 5 homeobox 3, gene 2): marker via orthology, IEA based on POU5F1 (Hsa)
- cd44 (CD44 molecule (IN blood group)): implicated via orthology, IEA based on CD44 (Hsa)
- smo (smoothened, frizzled class receptor): marker via orthology, IEA based on SMO (Hsa)
- mmp2 (matrix metallopeptidase 2): marker via orthology, IEA based on MMP2 (Hsa)
- tsc2 (TSC complex subunit 2): marker via orthology, IEA based on TSC2 (Hsa)
- rela (RELA proto-oncogene, NF-kB subunit): marker via orthology, IEA based on RELA (Hsa)
- tp53 (tumor protein p53): implicated via orthology, IEA based on TP53 (Hsa)
- rictor (RPTOR independent companion of MTOR, complex 2): marker via orthology, IEA based on RICTOR (Hsa)
- ogg1 (8-oxoguanine DNA glycosylase): implicated via orthology, IEA based on OGG1 (Hsa)
- erbb2 (erb-b2 receptor tyrosine kinase 2): marker via orthology, IEA based on ERBB2 (Hsa)
- rhoc (ras homolog family member C): marker via orthology, IEA based on RHOA (Hsa)
- arhgap5 (Rho GTPase activating protein 5): marker via orthology, IEA based on ARHGAP5 (Hsa)
- pik3cb (phosphatidylinositol-4,5-bisphosphate 3-kinase catalytic subunit beta): marker via orthology, IEA based on PIK3CB (Hsa)
- LOC100494743 (intercellular adhesion molecule 5): marker via orthology, IEA based on ICAM1 (Hsa)
- birc5 (baculoviral IAP repeat containing 5): marker via orthology, IEA based on BIRC5 (Hsa)
- ttr (transthyretin): marker via orthology, IEA based on TTR (Hsa)
- ctnnb1 (catenin beta 1): marker via orthology, IEA based on CTNNB1 (Hsa)
- ret (ret proto-oncogene): marker via orthology, IEA based on RET (Hsa)
- comt (catechol-O-methyltransferase): implicated via orthology, IEA based on COMT (Hsa)
- LOC100494903 (intercellular adhesion molecule 5): marker via orthology, IEA based on ICAM1 (Hsa)
- cdkn1a (cyclin-dependent kinase inhibitor 1A): marker via orthology, IEA based on CDKN1A (Hsa)
- LOC105946911 (zinc metalloproteinase-disintegrin-like bothrojarin-1): implicated via orthology, IEA based on ADAM28 (Hsa)
- cd40 (CD40 molecule, TNF receptor superfamily member 5): implicated via orthology, IEA based on CD40 (Hsa)
- epha2 (EPH receptor A2): marker via orthology, IEA based on EPHA2 (Hsa)
- hmgb1 (high mobility group box 1): marker via orthology, IEA based on Hmgb1 (Rno)
- cyct (cytochrome c, testis): implicated via orthology, IEA based on CYCS (Hsa)
- pagr1 (PAXIP1 associated glutamate-rich protein 1): marker via orthology, IEA based on PAGR1 (Hsa)
- LOC100491214 (matrix metalloproteinase-18): implicated via orthology, IEA based on MMP3 (Hsa)
- bag1 (BAG cochaperone 1): marker via orthology, IEA based on BAG1 (Hsa)
- runx1 (RUNX family transcription factor 1): marker via orthology, IEA based on RUNX1 (Hsa)
- adam28 (ADAM metallopeptidase domain 28, gene 1): implicated via orthology, IEA based on ADAM28 (Hsa)
- sox2 (SRY-box 2): marker via orthology, IEA based on SOX2 (Hsa)
- crp.2 (C-reactive protein, pentraxin-related, gene 2): implicated via orthology, IEA based on CRP (Hsa)
- btk (Bruton tyrosine kinase): marker via orthology, IEA based on BTK (Hsa)
- slc7a5 (solute carrier family 7 member 5): marker via orthology, IEA based on SLC7A5 (Hsa)
- gpx3 (glutathione peroxidase 3): implicated via orthology, IEA based on GPX3 (Hsa)
- pebp1.2 (phosphatidylethanolamine binding protein 1, gene 2): marker via orthology, IEA based on PEBP1 (Hsa)
- ptgs2 (prostaglandin-endoperoxide synthase 2): marker via orthology, IEA based on PTGS2 (Hsa)
- pou5f3 (POU class 5 homeobox 3, gene 1): marker via orthology, IEA based on POU5F1 (Hsa)
- pebp1 (phosphatidylethanolamine binding protein 1, gene 1): marker via orthology, IEA based on PEBP1 (Hsa)
- ephb4 (EPH receptor B4): implicated via orthology, IEA based on ephb4a (Dre)
- kmt2d (lysine methyltransferase 2D): marker via orthology, IEA based on KMT2D (Hsa)
- bsg (basigin (Ok blood group)): marker via orthology, IEA based on BSG (Hsa)
- erbb3 (erb-b2 receptor tyrosine kinase 3): marker via orthology, IEA based on ERBB3 (Hsa)
- pdpn (podoplanin): marker via orthology, IEA based on PDPN (Hsa)
- timp4 (TIMP metallopeptidase inhibitor 4): marker via orthology, IEA based on TIMP4 (Hsa)
- itgb1 (integrin subunit beta 1): marker via orthology, IEA based on ITGB1 (Hsa)
- bcl2 (B-cell CLL/lymphoma 2): marker via orthology, IEA based on BCL2 (Hsa)
- rhoa.2 (ras homolog gene family, member A, gene 2): marker via orthology, IEA based on RHOA (Hsa)
- cblb (Cbl proto-oncogene B, E3 ubiquitin protein ligase): marker via orthology, IEA based on CBLB (Hsa)
- nme2 (NME/NM23 nucleoside diphosphate kinase 2): marker via orthology, IEA based on NME1 (Hsa), NME2 (Hsa)
- ehmt2 (euchromatic histone-lysine N-methyltransferase 2): marker via orthology, IEA based on EHMT2 (Hsa)
- prex1 (phosphatidylinositol-3,4,5-trisphosphate-dependent Rac exchange factor 1): implicated via orthology, IEA based on PREX1 (Hsa)
- ca9 (carbonic anhydrase IX): marker via orthology, IEA based on CA9 (Hsa)
- apcs.3 (amyloid P component, serum gene 1): implicated via orthology, IEA based on CRP (Hsa)
- ddr2 (discoidin domain receptor tyrosine kinase 2): implicated via orthology, IEA based on DDR2 (Hsa)
- lgmn (legumain): implicated via orthology, IEA based on Lgmn (Mmu)
- cxcl12 (C-X-C motif chemokine ligand 12): marker via orthology, IEA based on CXCL12 (Hsa)
- LOC100135405 (uncharacterized LOC100135405): implicated via orthology, IEA based on COMT (Hsa)
- cdh1 (cadherin 1, type 1): marker via orthology, IEA based on CDH1 (Hsa)
- LOC100489735 (matrix metalloproteinase-18): implicated via orthology, IEA based on MMP3 (Hsa)
- ccnd2 (cyclin D2): marker via orthology, IEA based on CCND2 (Hsa)
- st14 (suppression of tumorigenicity 14): marker via orthology, IEA based on ST14 (Hsa)
- foxa1 (forkhead box A1): marker via orthology, IEA based on FOXA1 (Hsa)
- cav1 (caveolin 1): marker via orthology, IEA based on CAV1 (Hsa)
- brd7 (bromodomain containing 7): marker via orthology, IEA based on BRD7 (Hsa)
- ier2 (immediate early response 2): implicated via orthology, IEA based on Ier2 (Rno)
- LOC108647333 (mucin-2-like): marker via orthology, IEA based on MUC5AC (Hsa)
- pou5f3.3 (POU class 5 homeobox 3, gene 3): marker via orthology, IEA based on POU5F1 (Hsa)
- pdpk1 (3-phosphoinositide dependent protein kinase 1): marker via orthology, IEA based on PDPK1 (Hsa)
- sod2 (superoxide dismutase 2): marker via orthology, IEA based on SOD2 (Hsa)
- LOC100496716 (interleukin-18): marker via orthology, IEA based on IL18 (Hsa)
- lamc2 (laminin subunit gamma 2): marker via orthology, IEA based on LAMC2 (Hsa)
- LOC116409544 (zinc metalloproteinase-disintegrin-like bothrojarin-1): implicated via orthology, IEA based on ADAM28 (Hsa)
- axl (AXL receptor tyrosine kinase): marker via orthology, IEA based on AXL (Hsa)
- mmp9.2 (matrix metallopeptidase 9 gene 2): marker via orthology, IEA based on MMP9 (Hsa)
- ebag9 (estrogen receptor binding site associated, antigen, 9): marker via orthology, IEA based on EBAG9 (Hsa)
- skp2 (S-phase kinase-associated protein 2, E3 ubiquitin protein ligase): marker via orthology, IEA based on SKP2 (Hsa)
- comt.2 (catechol-O-methyltransferase gene 2): implicated via orthology, IEA based on COMT (Hsa)
- ctnna1 (catenin alpha 1): marker via orthology, IEA based on CTNNA1 (Hsa)
- mta1 (metastasis associated 1): marker via orthology, IEA based on MTA1 (Hsa)
- timp1 (TIMP metallopeptidase inhibitor 1): marker via orthology, IEA based on TIMP1 (Hsa)
- fas (Fas cell surface death receptor): implicated via orthology, IEA based on FAS (Hsa)
- tert (telomerase reverse transcriptase): marker via orthology, IEA based on TERT (Hsa)
- adam28.3 (ADAM metallopeptidase domain 28, gene 3): implicated via orthology, IEA based on ADAM28 (Hsa)
- pdgfa (platelet derived growth factor subunit A): marker via orthology, IEA based on PDGFA (Hsa)
- casp9 (caspase 9): implicated via orthology, IEA based on CASP9 (Hsa)
- cdh3 (cadherin 3): marker via orthology, IEA based on CDH1 (Hsa)
- sncg (synuclein gamma): marker via orthology, IEA based on SNCG (Hsa)
